Structure: prostate gland (part 1 of 2)
Species: Mus musculus
Database: Alliance of Genome Resources curated wild-type expression
Description: The prostate gland (pr) (TS:24-TS:28) is part of the urethra of male and part of the male accessory gland. Divided into layers (epithelium of prostate gland and peri-prostatic mesenchyme of prostate gland), developmental stages (prostate bud and prostate gland) and regions by location (anterior, dorsal, ventral and lateral). From TS:24-TS:27, the glands are called prostate buds, subdivided into anterior, dorsal (TS:24-TS:27) and ventral and lateral prostate bud (TS:25-TS:27). At TS:28, the prostate gland is divided into anterior, dorsal, ventral and lateral prostate gland.
Identifier: EMAPA:19287
Parent terms: is a male accessory gland; is a exocrine gland; part of urethra of male
Child terms with annotated genes: anterior prostate gland (168); dorsal prostate gland (40); lateral prostate gland (13); ventral prostate gland (62); vasculature of prostate gland (3); peri-prostatic mesenchyme (60); nerve of prostate gland (3); prostate gland dorsolateral lobe (66); prostate epithelium (112); prostate gland lobe (186); prostate gland smooth muscle (12); prostate stroma (7); prostate duct (3)
Aspect: anatomical structure

Genes expressed here (1058):
- 1700010I14Rik: (TS28, knock-in reporter) PMID:24194600
- 2510002D24Rik: (TS28, knock-in reporter) PMID:24194600
- 4931422A03Rik: (TS28, knock-in reporter) PMID:24194600
- 9930012K11Rik: (TS28, knock-in reporter) PMID:24194600
- A4galt: (TS28, knock-in reporter) PMID:24194600
- AB124611: (TS28, knock-in reporter) PMID:24194600
- Abca1: (TS28, knock-in reporter) PMID:24194600
- Abca3: (TS28, knock-in reporter) PMID:24194600
- Abcc12: (TS28, RT-PCR) PMID:12801629
- Abcg4: (TS28, RT-PCR) PMID:12137944
- Abcg8: (TS28, knock-in reporter) PMID:24194600
- Abhd15: (TS28, knock-in reporter) PMID:24194600
- Abhd8 (abhydrolase domain containing 8): (TS28, knock-in reporter) PMID:24194600
- Abo: (TS28, knock-in reporter) PMID:24194600
- Ace: (TS28, knock-in reporter) PMID:24194600
- Ackr4: (TS28, RT-PCR)
- Acsl5: (TS28, knock-in reporter) PMID:24194600
- Actg1: (TS28, knock-in reporter) PMID:24194600
- Actl7b: (TS28, knock-in reporter) PMID:24194600
- Acvr1: (TS28, knock-in reporter) PMID:24194600
- Acvr2b: (TS28, knock-in reporter) PMID:24194600
- Acvrl1 (activin A receptor, type II-like 1): (TS28, knock-in reporter); (TS28, RT-PCR)
- Adam21: (TS28, RT-PCR)
- Adam26a: (TS28, knock-in reporter) PMID:24194600
- Adam33: (TS28, RT-PCR) PMID:11897009
- Adam8: (TS28, knock-in reporter) PMID:24194600
- Adamts15 (ADAM metallopeptidase with thrombospondin type 1 motif 15): (TS28, knock-in reporter) PMID:24194600
- Adamts18 (ADAM metallopeptidase with thrombospondin type 1 motif 18): (TS28, knock-in reporter) PMID:24194600
- Adamts4: (TS28, RT-PCR)
- Adamts5: (TS28, knock-in reporter); (TS28, RT-PCR)
- Adamts9: (TS28, knock-in reporter) PMID:24194600
- Adcy3: (TS28, knock-in reporter); (TS28, RT-PCR)
- Adcy4: (TS28, RT-PCR)
- Adcy6: (TS28, knock-in reporter) PMID:24194600
- Adcy7 (adenylate cyclase 7): (TS28, RT-PCR); (TS28, knock-in reporter)
- Adcyap1r1: (TS28, knock-in reporter) PMID:24194600
- Adgrb2: (TS28, knock-in reporter)
- Adgre5 (adhesion G protein-coupled receptor E5): (TS28, RT-PCR); (TS28, knock-in reporter)
- Adgrf4: (TS28, knock-in reporter) PMID:24194600
- Adgrv1: (TS28, knock-in reporter) PMID:24194600
- Adig: (TS28, knock-in reporter) PMID:24194600
- Adipor1: (TS28, RT-PCR); (TS28, knock-in reporter) PMID:24194600
- Adipor2: (TS28, RT-PCR); (TS28, knock-in reporter) PMID:24194600; 1 more
- Adissp: (TS28, knock-in reporter) PMID:24194600
- Adra2a: (TS28, knock-in reporter) PMID:24194600
- Adsl: (TS28, knock-in reporter) PMID:24194600
- Afap1l2: (TS28, knock-in reporter) PMID:24194600
- Aff1: (TS28, northern) PMID:16024815
- Aff4: (TS28, northern) PMID:16024815
- Afg1l: (TS28, RT-PCR) PMID:12079282
- Ahnak: (TS28, knock-in reporter) PMID:24194600
- Ahsg: (TS28, knock-in reporter) PMID:24194600
- AI467606: (TS28, knock-in reporter) PMID:24194600
- Akap7: (TS28, knock-in reporter) PMID:24194600
- Akt1: (TS28, RT-PCR) PMID:12783884; (TS28, immunohistochemistry) PMID:20194734
- Akt2: (TS28, RT-PCR) PMID:12783884
- Akt3: (TS28, RT-PCR) PMID:12783884
- Aldh9a1: (TS28, knock-in reporter) PMID:24194600
- Aldoa: (TS28, knock-in reporter) PMID:24194600
- Aldob: (TS28, knock-in reporter) PMID:24194600
- Aldoc: (TS28, knock-in reporter) PMID:24194600
- Alg10: (TS28, knock-in reporter) PMID:24194600
- Alg14: (TS28, knock-in reporter) PMID:24194600
- Amigo3 (adhesion molecule with Ig like domain 3): (TS28, knock-in reporter) PMID:24194600
- Anapc13: (TS28, knock-in reporter) PMID:24194600
- Anapc4: (TS28, knock-in reporter) PMID:24194600
- Ang6: (TS28, knock-in reporter) PMID:24194600
- Angptl3: (TS28, knock-in reporter) PMID:24194600
- Ankfy1: (TS28, knock-in reporter) PMID:24194600
- Ankib1: (TS28, knock-in reporter) PMID:24194600
- Antkmt: (TS28, knock-in reporter) PMID:24194600
- Aoc1l1 (amine oxidase copper containing 1-like 1): (TS28, knock-in reporter) PMID:24194600
- Aopep: (TS28, knock-in reporter) PMID:24194600
- Ap1ar: (TS28, knock-in reporter) PMID:24194600
- Ap3s2: (TS28, knock-in reporter) PMID:24194600
- Ap4e1: (TS28, knock-in reporter) PMID:24194600
- Apbb2: (TS28, knock-in reporter) PMID:24194600
- Aph1a: (TS28, knock-in reporter) PMID:24194600
- Aplnr: (TS28, knock-in reporter) PMID:24194600
- Apobec2: (TS28, RNA in situ) PMID:23920106
- Apof: (TS28, knock-in reporter) PMID:24194600
- Apom (apolipoprotein M): (TS28, knock-in reporter) PMID:24194600
- Araf: (TS28, northern) PMID:1690378
- Arap1: (TS28, knock-in reporter) PMID:24194600
- Arf1 (ARF GTPase 1): (TS28, knock-in reporter) PMID:24194600
- Arglu1: (TS28, RT-PCR) PMID:30698747
- Arhgap19: (TS28, knock-in reporter) PMID:24194600
- Arhgap33: (TS28, knock-in reporter) PMID:24194600
- Arhgef12: (TS28, knock-in reporter) PMID:24194600
- Arih2: (TS28, knock-in reporter) PMID:24194600
- Arl5c: (TS28, knock-in reporter) PMID:24194600
- Arl9: (TS28, knock-in reporter) PMID:24194600
- Asb8: (TS28, knock-in reporter) PMID:24194600
- Ash2l: (TS28, knock-in reporter) PMID:24194600
- Asic5: (TS28, knock-in reporter) PMID:24194600
- Atat1: (TS28, RT-PCR) PMID:23720746
- Atf2: (TS28, knock-in reporter) PMID:24194600
- Atf6b: (TS28, knock-in reporter) PMID:24194600
- Atf7: (TS28, knock-in reporter) PMID:24194600
- Atg13: (TS28, knock-in reporter) PMID:24194600
- Atg3: (TS28, knock-in reporter) PMID:24194600
- Atg9b: (TS28, knock-in reporter) PMID:24194600
- Atl2: (TS28, knock-in reporter) PMID:24194600
- Atn1: (TS28, knock-in reporter) PMID:24194600
- Atp13a2: (TS28, knock-in reporter) PMID:24194600
- Atp2a2: (TS28, knock-in reporter) PMID:24194600
- Atp2b1: (TS28, knock-in reporter) PMID:24194600
- Atp5mk: (TS28, knock-in reporter) PMID:24194600
- Atp6v0a4: (TS28, knock-in reporter) PMID:24194600
- Atp8a1: (TS28, RT-PCR); (TS28, knock-in reporter)
- AU021092: (TS28, knock-in reporter) PMID:24194600
- Avpr1a: (TS28, RT-PCR)
- Avpr1b: (TS28, RT-PCR)
- Axin2: (TS28, knock-in reporter) PMID:24194600; (TS28, RNA in situ)
- Axl: (TS28, RT-PCR); (TS28, knock-in reporter)
- B3galnt1: (TS28, RT-PCR)
- B3galt2: (TS28, knock-in reporter); (TS28, RT-PCR)
- B3galt5: (TS28, RT-PCR)
- B3gnt2: (TS28, RT-PCR)
- B3gnt3: (TS28, RT-PCR)
- B3gnt7: (TS28, knock-in reporter) PMID:24194600
- B4gat1: (TS28, knock-in reporter) PMID:24194600
- Baalc: (TS28, immunohistochemistry) PMID:15749074
- Bacc1: (TS28, knock-in reporter) PMID:24194600
- Bag3 (BCL2-associated athanogene 3): (TS28, knock-in reporter) PMID:24194600
- Baiap2: (TS28, knock-in reporter) PMID:24194600
- Barx2: (TS28, knock-in reporter) PMID:24194600
- Bbox1: (TS28, knock-in reporter) PMID:24194600
- Bcl2l12: (TS28, knock-in reporter) PMID:24194600
- Bcl7b: (TS28, knock-in reporter) PMID:24194600
- Bdkrb1 (bradykinin receptor, beta 1): (TS28, RT-PCR)
- Bend7: (TS28, knock-in reporter) PMID:24194600
- Bhlha9: (TS28, knock-in reporter) PMID:24194600
- Bhmt: (TS28, knock-in reporter) PMID:24194600
- Bicdl1: (TS28, knock-in reporter) PMID:24194600
- Bmi1: (TS28, knock-in reporter) PMID:24194600
- Bmp4: (TS28, knock-in reporter) PMID:24194600
- Boc: (TS28, knock-in reporter) PMID:24194600
- Borcs8: (TS28, knock-in reporter) PMID:24194600
- Bpifb1 (BPI fold containing family B, member 1): (TS28, knock-in reporter) PMID:24194600
- Btbd1 (BTB domain containing 1): (TS28, knock-in reporter) PMID:24194600
- Btbd16: (TS28, knock-in reporter) PMID:24194600
- Btbd3 (BTB domain containing 3): (TS28, knock-in reporter) PMID:24194600
- Btnl1: (TS28, knock-in reporter) PMID:24194600
- C1ql3: (TS28, RT-PCR) PMID:21378161
- C1qtnf7 (C1q and tumor necrosis factor related protein 7): (TS28, knock-in reporter) PMID:24194600
- C1qtnf9: (TS28, RT-PCR) PMID:18787108
- C1ra: (TS28, knock-in reporter) PMID:24194600
- C9orf72: (TS28, knock-in reporter) PMID:24194600
- Ca13: (TS28, knock-in reporter) PMID:24194600
- Cab39l (calcium binding protein 39-like): (TS28, knock-in reporter) PMID:24194600
- Cabcoco1: (TS28, knock-in reporter) PMID:24194600
- Cabp4: (TS28, knock-in reporter) PMID:24194600
- Cacna1c: (TS28, knock-in reporter); (TS28, RT-PCR)
- Cacna2d3: (TS28, RT-PCR)
- Cacng2: (TS28, knock-in reporter) PMID:24194600
- Cacng3: (TS28, knock-in reporter); (TS28, RT-PCR)
- Cacng4: (TS28, RT-PCR)
- Cacybp: (TS28, knock-in reporter) PMID:24194600
- Calcb: (TS28, knock-in reporter) PMID:24194600
- Camk1: (TS28, knock-in reporter) PMID:24194600
- Camta2: (TS28, knock-in reporter) PMID:24194600
- Capn5: (TS28, RT-PCR)
- Capn7: (TS28, RT-PCR); (TS28, knock-in reporter)
- Capn8: (TS28, knock-in reporter) PMID:24194600
- Casc3: (TS28, knock-in reporter) PMID:24194600
- Caskin2: (TS28, knock-in reporter) PMID:24194600
- Casp12: (TS28, knock-in reporter); (TS28, RT-PCR)
- Casz1: (TS28, knock-in reporter) PMID:24194600
- Catsper3: (TS28, knock-in reporter) PMID:24194600
- Ccdc180: (TS28, knock-in reporter) PMID:24194600
- Ccdc39: (TS28, knock-in reporter) PMID:24194600
- Ccdc88c: (TS28, knock-in reporter) PMID:24194600
- Ccdc92: (TS28, knock-in reporter) PMID:24194600
- Cck: (TS28, RT-PCR); (TS28, knock-in reporter) PMID:24194600
- Ccnt2 (cyclin T2): (TS28, knock-in reporter) PMID:24194600
- Ccr1l1: (TS28, RT-PCR)
- Ccr6: (TS28, knock-in reporter) PMID:24194600; (TS28, RT-PCR)
- Ccr7: (TS28, RT-PCR)
- Ccrl2: (TS28, RT-PCR)
- Cct4: (TS28, knock-in reporter) PMID:24194600
- Cd22: (TS28, knock-in reporter) PMID:24194600
- Cd248: (TS28, RT-PCR) PMID:11489895
- Cd24a: (TS28, RNA in situ)
- Cd5: (TS28, knock-in reporter) PMID:24194600
- Cd55: (TS28, knock-in reporter) PMID:24194600
- Cd83: (TS28, knock-in reporter) PMID:24194600
- Cdc42: (TS28, knock-in reporter) PMID:24194600
- Cdh1 (cadherin 1): (TS28, RNA in situ)
- Cdh10: (TS28, knock-in reporter) PMID:24194600
- Cdk9: (TS28, knock-in reporter) PMID:24194600
- Cdkn1a: (TS28, knock-in reporter) PMID:24194600
- Ceacam1: (TS28, RT-PCR) PMID:11284729
- Ceacam10: (TS28, western) PMID:15901639
- Celsr2: (TS28, RT-PCR)
- Cep164 (centrosomal protein 164): (TS28, knock-in reporter) PMID:24194600
- Cep76: (TS28, knock-in reporter) PMID:24194600
- Cep83: (TS28, knock-in reporter) PMID:24194600
- Cep97: (TS28, knock-in reporter) PMID:24194600
- Cer1: (TS28, RT-PCR)
- Cfap68: (TS28, knock-in reporter) PMID:24194600
- Chd4: (TS28, knock-in reporter) PMID:24194600
- Chdh: (TS28, knock-in reporter) PMID:24194600
- Chic2: (TS28, knock-in reporter) PMID:24194600
- Chpt1 (choline phosphotransferase 1): (TS28, knock-in reporter) PMID:24194600
- Chrac1: (TS28, knock-in reporter) PMID:24194600
- Chrna2: (TS28, RT-PCR)
- Chst3: (TS28, RT-PCR); (TS28, knock-in reporter)
- Chst8: (TS28, knock-in reporter) PMID:24194600
- Cimip6: (TS28, knock-in reporter) PMID:24194600
- Cisd1: (TS28, RT-PCR) PMID:17376863
- Ciz1: (TS28, RT-PCR) PMID:22366453
- Ckap4: (TS28, knock-in reporter) PMID:24194600
- Ckap5: (TS28, knock-in reporter) PMID:24194600
- Clca2: (TS28, RT-PCR)
- Cldn12: (TS28, knock-in reporter) PMID:24194600
- Cldn6: (TS28, RT-PCR) PMID:18213590
- Clec4a4: (TS28, knock-in reporter) PMID:24194600
- Clic5: (TS28, knock-in reporter) PMID:24194600
- Clps: (TS28, knock-in reporter) PMID:24194600
- Clrn1: (TS28, knock-in reporter) PMID:24194600
- Clspn: (TS28, knock-in reporter) PMID:24194600
- Clu: (TS28, northern) PMID:8354695
- Cnr1: (TS28, knock-in reporter) PMID:24194600
- Col13a1: (TS28, knock-in reporter) PMID:24194600
- Col14a1: (TS28, knock-in reporter) PMID:24194600
- Col1a2: (TS28, knock-in reporter) PMID:24194600
- Col4a3: (TS28, knock-in reporter) PMID:24194600
- Col6a2: (TS28, knock-in reporter) PMID:24194600
- Comt: (TS28, knock-in reporter) PMID:24194600
- Cops7a: (TS28, knock-in reporter) PMID:24194600
- Coq2: (TS28, knock-in reporter) PMID:24194600
- Coro1a: (TS28, knock-in reporter) PMID:24194600
- Cox15: (TS28, knock-in reporter) PMID:24194600
- Cox5b: (TS28, knock-in reporter) PMID:24194600
- Cpa3: (TS28, knock-in reporter) PMID:24194600
- Cpne5: (TS28, knock-in reporter) PMID:24194600
- Cracr2a: (TS28, knock-in reporter) PMID:24194600
- Creld2: (TS28, knock-in reporter) PMID:24194600
- Crybb3: (TS28, knock-in reporter) PMID:24194600
- Csf3r: (TS28, knock-in reporter) PMID:24194600
- Csk: (TS28, knock-in reporter) PMID:24194600
- Cspg4: (TS28, knock-in reporter) PMID:24194600
- Cst9: (TS28, knock-in reporter) PMID:24194600
- Ctdsp1: (TS28, knock-in reporter) PMID:24194600
- Ctdspl: (TS28, knock-in reporter) PMID:24194600
- Ctsc: (TS28, RT-PCR)
- Cttn: (TS28, knock-in reporter) PMID:24194600
- Cul4a: (TS28, knock-in reporter) PMID:24194600
- Cul5: (TS28, knock-in reporter) PMID:24194600
- Cxcl12: (TS28, knock-in reporter) PMID:24194600
- Cxcl17: (TS28, knock-in reporter) PMID:24194600
- Cxcr3: (TS28, RT-PCR)
- Cyp27a1: (TS28, knock-in reporter) PMID:24194600
- Cyp2ab1: (TS28, knock-in reporter) PMID:24194600
- Cyp2e1: (TS28, knock-in reporter) PMID:24194600
- Cyp7b1: (TS28, knock-in reporter) PMID:24194600
- D130043K22Rik: (TS28, knock-in reporter) PMID:24194600
- D1Pas1: (TS28, knock-in reporter) PMID:24194600
- Dapk1: (TS28, knock-in reporter) PMID:24194600
- Dbn1: (TS28, knock-in reporter) PMID:24194600
- Dcn: (TS28, immunohistochemistry) PMID:29368411; (TS28, RT-PCR) PMID:29368411
- Dct: (TS28, knock-in reporter) PMID:24194600
- Dctn2: (TS28, knock-in reporter) PMID:24194600
- Dcxr (dicarbonyl L-xylulose reductase): (TS28, knock-in reporter) PMID:24194600
- Ddrgk1: (TS28, knock-in reporter) PMID:24194600
- Ddt: (TS28, knock-in reporter) PMID:24194600
- Ddx39a: (TS28, knock-in reporter) PMID:24194600
- Defb47: (TS28, knock-in reporter) PMID:24194600
- Dennd2c: (TS28, knock-in reporter) PMID:24194600
- Depdc5: (TS28, knock-in reporter) PMID:24194600
- Dgcr2: (TS28, knock-in reporter) PMID:24194600
- Dgkd: (TS28, RT-PCR) PMID:17021016
- Dgkq: (TS28, knock-in reporter) PMID:24194600
- Dhx16: (TS28, knock-in reporter) PMID:24194600
- Dicer1: (TS28, knock-in reporter) PMID:24194600
- Dip2a: (TS28, knock-in reporter) PMID:26605542; (TS28, RT-PCR) PMID:20861081
- Dleu7: (TS28, knock-in reporter) PMID:24194600
- Dlg5: (TS28, knock-in reporter) PMID:24194600
- Dnajc18: (TS28, knock-in reporter) PMID:24194600
- Dnase1l2: (TS28, knock-in reporter) PMID:24194600
- Dner: (TS28, knock-in reporter) PMID:24194600
- Dnmt1: (TS28, RNA in situ) PMID:23920106; (TS28, RNA in situ)
- Dnmt3a: (TS28, RNA in situ) PMID:23920106; (TS28, RNA in situ)
- Dnmt3b: (TS28, RNA in situ); (TS28, RNA in situ) PMID:23920106
- Dpm2: (TS28, knock-in reporter) PMID:24194600
- Dppa1: (TS28, knock-in reporter) PMID:24194600
- Dram1 (DNA-damage regulated autophagy modulator 1): (TS28, knock-in reporter) PMID:24194600
- Dram2 (DNA-damage regulated autophagy modulator 2): (TS28, knock-in reporter) PMID:24194600
- Drd5: (TS28, RT-PCR)
- Dsg2: (TS28, knock-in reporter) PMID:24194600
- Dst: (TS28, knock-in reporter) PMID:24194600
- Duxbl1: (TS28, RT-PCR) PMID:17911620
- Dyrk1a: (TS28, northern) PMID:11159515
- Dyrk2 (dual-specificity tyrosine phosphorylation regulated kinase 2): (TS28, northern) PMID:11159515
- Dyrk3: (TS28, northern) PMID:11159515
- Eaf1: (TS28, knock-in reporter) PMID:24194600
- Eci2: (TS28, knock-in reporter) PMID:24194600
- Eda2r: (TS28, RT-PCR) PMID:14749376
- Edar: (TS28, RNA in situ) PMID:22898663
- Edn2 (endothelin 2): (TS28, knock-in reporter) PMID:24194600
- Efcab14: (TS28, knock-in reporter) PMID:24194600
- Efemp1: (TS28, knock-in reporter) PMID:24194600
- Efemp2: (TS28, RT-PCR); (TS28, knock-in reporter)
- Egfl8: (TS28, knock-in reporter) PMID:24194600
- Egln3: (TS28, knock-in reporter) PMID:24194600
- Eif2b4: (TS28, knock-in reporter) PMID:24194600
- Eif4e1b: (TS28, knock-in reporter) PMID:24194600
- Eif4ebp3: (TS28, knock-in reporter) PMID:24194600
- Eif4h: (TS28, knock-in reporter) PMID:24194600
- Elf3: (TS28, knock-in reporter) PMID:24194600
- Elmod2 (ELMO/CED-12 domain containing 2): (TS28, knock-in reporter) PMID:24194600
- Emb: (TS28, knock-in reporter) PMID:24194600
- Emc10: (TS28, knock-in reporter) PMID:24194600
- Emg1: (TS28, knock-in reporter) PMID:24194600
- Eml2: (TS28, knock-in reporter) PMID:24194600
- Emx1: (TS28, knock-in reporter) PMID:24194600
- Enho: (TS28, knock-in reporter) PMID:24194600
- Enkd1: (TS28, knock-in reporter) PMID:24194600
- Entpd8: (TS28, knock-in reporter) PMID:24194600
- Epas1: (TS28, knock-in reporter) PMID:24194600
- Epb41l4b: (TS28, knock-in reporter) PMID:24194600
- Epha6: (TS28, knock-in reporter) PMID:24194600
- Epn3: (TS28, knock-in reporter) PMID:24194600
- Erap1: (TS28, RT-PCR)
- Erc1: (TS28, knock-in reporter) PMID:24194600
- Esrra: (TS28, knock-in reporter)
- Esrrg: (TS28, knock-in reporter); (TS28, RT-PCR)
- Esyt3: (TS28, knock-in reporter) PMID:24194600
- Etfbkmt: (TS28, knock-in reporter) PMID:24194600
- Evi2b: (TS28, knock-in reporter) PMID:24194600
- Eya1 (EYA transcriptional coactivator and phosphatase 1): (TS28, knock-in reporter) PMID:24194600
- Eya4: (TS28, knock-in reporter) PMID:24194600
- F13a1: (TS28, knock-in reporter) PMID:24194600
- F2r: (TS28, northern) PMID:15457341
- Fadd: (TS28, knock-in reporter) PMID:24194600
- Fads1 (fatty acid desaturase 1): (TS28, knock-in reporter) PMID:24194600
- Faim2: (TS28, RT-PCR)
- Fam13b: (TS28, knock-in reporter) PMID:24194600
- Fam20a: (TS28, knock-in reporter) PMID:24194600
- Fam20c: (TS28, knock-in reporter) PMID:24194600
- Fam72a: (TS28, knock-in reporter) PMID:24194600
- Fastkd2 (FAST kinase domains 2): (TS28, knock-in reporter) PMID:24194600
- Fbln7: (TS28, knock-in reporter) PMID:24194600
- Fbxo41: (TS28, knock-in reporter) PMID:24194600
- Fcer1g: (TS28, knock-in reporter) PMID:24194600
- Fcrla: (TS28, knock-in reporter) PMID:24194600
- Ffar1: (TS28, knock-in reporter) PMID:24194600
- Fgf10: (TS28, knock-in reporter) PMID:24194600
- Fgfbp3: (TS28, knock-in reporter) PMID:24194600
- Fgfr1: (TS28, knock-in reporter) PMID:24194600
- Fjx1: (TS28, knock-in reporter) PMID:24194600
- Fkbp1b: (TS28, knock-in reporter) PMID:24194600
- Fkbp5: (TS28, knock-in reporter) PMID:24194600
- Flcn: (TS28, RT-PCR) PMID:19850877
- Flii: (TS28, knock-in reporter) PMID:24194600
- Flnb: (TS28, knock-in reporter) PMID:24194600
- Flywch1 (FLYWCH-type zinc finger 1): (TS28, knock-in reporter) PMID:24194600
- Flywch2: (TS28, knock-in reporter) PMID:24194600
- Fmnl3: (TS28, knock-in reporter) PMID:24194600
- Fnta: (TS28, knock-in reporter) PMID:24194600
- Fosb: (TS28, knock-in reporter) PMID:24194600
- Foxa1: (TS28, immunohistochemistry) PMID:15567715
- Foxf1: (TS28, northern) PMID:9486531
- Foxn1: (TS28, knock-in reporter) PMID:24194600
- Fpr1 (formyl peptide receptor 1): (TS28, knock-in reporter) PMID:24194600
- Frmd4b: (TS28, knock-in reporter) PMID:24194600
- Frzb: (TS28, RT-PCR)
- Fscn1: (TS28, knock-in reporter) PMID:24194600
- Fstl1: (TS28, RT-PCR) PMID:20861081; (TS28, knock-in reporter) PMID:24194600
- Fstl3: (TS28, knock-in reporter) PMID:24194600
- Furin (furin, paired basic amino acid cleaving enzyme): (TS28, knock-in reporter) PMID:24194600
- Fzd1 (frizzled class receptor 1): (TS28, RT-PCR); (TS28, knock-in reporter)
- Fzd10: (TS28, RT-PCR)
- Fzd2: (TS28, knock-in reporter) PMID:24194600
- Fzd4: (TS28, knock-in reporter) PMID:24194600
- Fzd6 (frizzled class receptor 6): (TS28, RT-PCR)
- Fzd8 (frizzled class receptor 8): (TS28, RT-PCR); (TS28, knock-in reporter)
- G3bp1: (TS28, knock-in reporter) PMID:24194600
- Gabarapl2 (GABA type A receptor associated protein like 2): (TS28, knock-in reporter) PMID:24194600
- Gabbr1 (gamma-aminobutyric acid type B receptor subunit 1): (TS28, knock-in reporter); (TS28, RT-PCR)
- Gabra3: (TS28, RT-PCR)
- Gabra4: (TS28, RT-PCR)
- Gabrb1: (TS28, knock-in reporter) PMID:24194600
- Gabrp: (TS28, RT-PCR)
- Gabrq: (TS28, RT-PCR)
- Gabrr2: (TS28, knock-in reporter) PMID:24194600
- Gal: (TS28, knock-in reporter) PMID:24194600
- Galp: (TS28, knock-in reporter) PMID:24194600
- Gata2: (TS28, knock-in reporter) PMID:24194600
- Gata5: (TS28, knock-in reporter) PMID:24194600
- Gbgt1: (TS28, knock-in reporter) PMID:24194600
- Gc: (TS28, knock-in reporter) PMID:24194600
- Gdf10: (TS28, knock-in reporter) PMID:24194600
- Gdf11: (TS28, knock-in reporter) PMID:24194600
- Get1: (TS28, knock-in reporter) PMID:24194600
- Gfpt1: (TS28, knock-in reporter) PMID:24194600
- Gh: (TS28, knock-in reporter) PMID:24194600
- Ghrh: (TS28, knock-in reporter) PMID:24194600
- Ginm1: (TS28, knock-in reporter) PMID:24194600
- Gjb3: (TS28, knock-in reporter) PMID:24194600
- Gjb4: (TS28, knock-in reporter) PMID:24194600
- Gjc1 (gap junction protein, gamma 1): (TS28, knock-in reporter) PMID:24194600
- Gkap1: (TS28, knock-in reporter) PMID:24194600
- Gna11: (TS28, knock-in reporter) PMID:24194600
- Gna13: (TS28, knock-in reporter) PMID:24194600
- Gnai1: (TS28, knock-in reporter) PMID:24194600
- Gnao1: (TS28, knock-in reporter) PMID:24194600
- Golga7: (TS28, knock-in reporter) PMID:24194600
- Gopc: (TS28, knock-in reporter) PMID:24194600
- Gosr2: (TS28, knock-in reporter) PMID:24194600
- Gp1bb (glycoprotein Ib, beta polypeptide): (TS28, knock-in reporter) PMID:24194600
- Gpank1: (TS28, knock-in reporter) PMID:24194600
- Gpbar1: (TS28, knock-in reporter) PMID:24194600
- Gpc2: (TS28, knock-in reporter) PMID:24194600
- Gpr151: (TS28, RT-PCR)
- Gpr158: (TS28, knock-in reporter) PMID:24194600
- Gpr17: (TS28, knock-in reporter) PMID:24194600
- Gpr19: (TS28, RT-PCR)
- Gpr20: (TS28, knock-in reporter) PMID:24194600
- Gpr37: (TS28, RT-PCR)
- Gpr6: (TS28, RT-PCR)
- Gpr63: (TS28, knock-in reporter) PMID:24194600
- Gprc5b: (TS28, knock-in reporter) PMID:24194600
- Gprc5d: (TS28, knock-in reporter) PMID:24194600
- Gpsm1: (TS28, knock-in reporter) PMID:24194600
- Gpt: (TS28, knock-in reporter) PMID:24194600
- Gpx1: (TS28, knock-in reporter) PMID:24194600
- Gpx3: (TS28, knock-in reporter) PMID:24194600
- Gpx7: (TS28, knock-in reporter) PMID:24194600
- Gria4: (TS28, RT-PCR)
- Grik5: (TS28, RT-PCR)
- Grk5 (G protein-coupled receptor kinase 5): (TS28, RT-PCR); (TS28, knock-in reporter); 1 more
- Grm3: (TS28, RT-PCR)
- Grm6: (TS28, knock-in reporter) PMID:24194600
- Gsk3b: (TS28, knock-in reporter); (TS28, RT-PCR)
- Gstm4 (glutathione S-transferase, mu 4): (TS28, knock-in reporter) PMID:24194600
- Gstz1: (TS28, knock-in reporter) PMID:24194600
- Gucy2g (guanylate cyclase 2g): (TS28, RT-PCR) PMID:14713286
- H2-Q10: (TS28, knock-in reporter) PMID:24194600
- H3f3b: (TS28, knock-in reporter) PMID:24194600
- Hacl1: (TS28, knock-in reporter) PMID:24194600
- Has3: (TS28, knock-in reporter) PMID:24194600
- Havcr2: (TS28, knock-in reporter) PMID:24194600
- Hbb-bh2: (TS28, knock-in reporter) PMID:24194600
- Hbq1a: (TS28, knock-in reporter) PMID:24194600
- Hcrtr1: (TS28, RT-PCR)
- Hcst: (TS28, knock-in reporter) PMID:24194600
- Hdac1: (TS28, RNA in situ) PMID:26283270
- Hddc3: (TS28, knock-in reporter) PMID:24194600
- Hectd2: (TS28, knock-in reporter) PMID:24194600
- Herpud2: (TS28, knock-in reporter) PMID:24194600
- Hibadh: (TS28, knock-in reporter) PMID:24194600
- Higd2a: (TS28, knock-in reporter) PMID:24194600
- Hmgn5: (TS28, northern) PMID:10692437
- Hnrnpab: (TS28, knock-in reporter) PMID:24194600
- Hoxa13: (TS28, RT-PCR) PMID:10210434
- Hoxb13: (TS28, knock-in reporter) PMID:24194600
- Hoxd13: (TS28, RT-PCR) PMID:10210434; (TS28, RT-PCR) PMID:7490883; 2 more
- Hsd17b1: (TS28, northern) PMID:9224647
- Hsd17b4: (TS28, northern) PMID:9224647
- Hspbap1: (TS28, knock-in reporter) PMID:24194600
- Htr2b: (TS28, RT-PCR)
- Htr4: (TS28, RT-PCR)
- Htr7: (TS28, knock-in reporter); (TS28, RT-PCR)
- Htra2: (TS28, knock-in reporter) PMID:24194600
- Htra4: (TS28, knock-in reporter) PMID:24194600
- Ica1: (TS28, knock-in reporter) PMID:24194600
- Idh2: (TS28, knock-in reporter) PMID:24194600
- Ifi204: (TS28, knock-in reporter) PMID:24194600
- Ift172: (TS28, knock-in reporter) PMID:24194600
- Ift43: (TS28, knock-in reporter) PMID:24194600
- Igfbp6: (TS28, immunohistochemistry) PMID:15906375
- Igfbp7: (TS28, knock-in reporter) PMID:24194600
- Ihh: (TS28, RT-PCR) PMID:25362352
- Ikzf5: (TS28, knock-in reporter) PMID:24194600
- Il13: (TS28, knock-in reporter) PMID:24194600
- Il15 (interleukin 15): (TS28, knock-in reporter) PMID:24194600
- Il18: (TS28, knock-in reporter) PMID:24194600
- Il1r2 (interleukin 1 receptor, type II): (TS28, knock-in reporter) PMID:24194600
- Il20: (TS28, knock-in reporter) PMID:24194600
- Il20rb: (TS28, knock-in reporter) PMID:24194600
- Il3: (TS28, knock-in reporter) PMID:24194600
- Il33: (TS28, knock-in reporter) PMID:24194600
- Il6: (TS28, knock-in reporter) PMID:24194600
- Il6ra: (TS28, knock-in reporter) PMID:24194600
- Inf2: (TS28, knock-in reporter) PMID:24194600
- Ino80d: (TS28, knock-in reporter) PMID:24194600
- Ippk (inositol 1,3,4,5,6-pentakisphosphate 2-kinase): (TS28, knock-in reporter) PMID:24194600
- Iqgap1: (TS28, northern) PMID:15457341
- Iqgap2: (TS28, northern) PMID:15457341
- Iqub: (TS28, knock-in reporter) PMID:24194600
- Itgb8: (TS28, knock-in reporter) PMID:24194600
- Itsn2: (TS28, knock-in reporter) PMID:24194600
- Ivl: (TS28, knock-in reporter) PMID:24194600
- Iws1: (TS28, immunohistochemistry) PMID:30208029
- Izumo1r (IZUMO1 receptor, JUNO): (TS28, knock-in reporter) PMID:24194600; (TS28, RT-PCR) PMID:11111049
- Jag2: (TS28, knock-in reporter) PMID:24194600
- Jazf1: (TS28, knock-in reporter) PMID:24194600
- Jtb: (TS28, knock-in reporter) PMID:24194600
- Junb: (TS28, knock-in reporter) PMID:24194600
- Kcnb1: (TS28, knock-in reporter) PMID:24194600
- Kcnc2: (TS28, knock-in reporter) PMID:24194600
- Kcnj13: (TS28, knock-in reporter) PMID:24194600
- Kcnj3: (TS28, knock-in reporter) PMID:24194600
- Kcnk18: (TS28, knock-in reporter) PMID:24194600
- Kcnma1: (TS28, RT-PCR) PMID:16081418
- Kcnq2: (TS28, RT-PCR)
- Kdm1a: (TS28, RNA in situ)
- Kidins220: (TS28, RT-PCR) PMID:26083449
- Kif2c: (TS28, knock-in reporter) PMID:24194600
- Kifc3: (TS28, knock-in reporter) PMID:24194600
- Kiss1r: (TS28, knock-in reporter) PMID:24194600
- Klf7: (TS28, knock-in reporter) PMID:24194600
- Klf9: (TS28, knock-in reporter) PMID:24194600
- Klhdc2: (TS28, knock-in reporter) PMID:24194600
- Klhl10: (TS28, knock-in reporter) PMID:24194600
- Klhl8: (TS28, knock-in reporter) PMID:24194600
- Klk14: (TS28, knock-in reporter) PMID:24194600
- Klk4: (TS28, knock-in reporter) PMID:24194600
- Krit1 (KRIT1, ankyrin repeat containing): (TS28, knock-in reporter) PMID:24194600
- Krt14: (TS28, knock-in reporter) PMID:24194600
- Krt2: (TS28, knock-in reporter) PMID:24194600
- Krt5: (TS28, knock-in reporter) PMID:24194600; (TS28, immunohistochemistry) PMID:23620512
- Krt8: (TS28, immunohistochemistry) PMID:23620512
- Krtap17-1 (keratin associated protein 17-1): (TS28, knock-in reporter) PMID:24194600
- Lama4: (TS28, knock-in reporter) PMID:24194600
- Lama5: (TS28, knock-in reporter) PMID:24194600
- Lamtor1: (TS28, northern) PMID:19177150; (TS28, knock-in reporter) PMID:24194600
- Lancl2: (TS28, knock-in reporter) PMID:24194600
- Lats2: (TS28, RT-PCR); (TS28, knock-in reporter)
- Ldlrad1: (TS28, knock-in reporter) PMID:24194600
- Lef1: (TS28, knock-in reporter) PMID:24194600; (TS28, RNA in situ)
- Leprotl1 (leptin receptor overlapping transcript-like 1): (TS28, knock-in reporter) PMID:24194600
- Lgals3: (TS28, knock-in reporter) PMID:24194600
- Lgi4: (TS28, knock-in reporter) PMID:24194600
- Lifr: (TS28, knock-in reporter) PMID:24194600
- Lipe: (TS28, knock-in reporter) PMID:24194600
- Lmbr1: (TS28, RT-PCR)
- Lmbr1l: (TS28, knock-in reporter); (TS28, RT-PCR)
- Loricrin (loricrin cornified envelope precursor protein): (TS28, knock-in reporter) PMID:24194600
- Loxl4 (lysyl oxidase-like 4): (TS28, knock-in reporter) PMID:24194600
- Lpp: (TS28, knock-in reporter) PMID:24194600
- Lrfn2: (TS28, knock-in reporter) PMID:24194600
- Lrp5: (TS28, RNA in situ); (TS28, RT-PCR)
- Lrrc8a: (TS28, knock-in reporter) PMID:24194600
- Lrrcc1: (TS28, knock-in reporter) PMID:24194600
- Lrrfip1: (TS28, knock-in reporter) PMID:24194600
- Lrrk1: (TS28, knock-in reporter) PMID:24194600
- Lrrtm3: (TS28, knock-in reporter) PMID:24194600
- Lst1: (TS28, knock-in reporter) PMID:24194600
- Lta: (TS28, knock-in reporter) PMID:24194600
- Lum (lumican): (TS28, knock-in reporter) PMID:24194600
- Ly6e: (TS28, RT-PCR) PMID:28679758
- Lypd6: (TS28, knock-in reporter) PMID:24194600
- Lypla1: (TS28, knock-in reporter) PMID:24194600
- Macrod2: (TS28, RT-PCR) PMID:30619475
- Map3k7: (TS28, knock-in reporter) PMID:24194600
- Map3k8: (TS28, knock-in reporter) PMID:24194600
- Map7: (TS28, western) PMID:9745708; (TS28, northern) PMID:9745708
- Mapkapk2: (TS28, knock-in reporter); (TS28, RT-PCR)
- Mapkbp1: (TS28, knock-in reporter) PMID:24194600
- Marchf3: (TS28, knock-in reporter) PMID:24194600
- Marveld2 (MARVEL (membrane-associating) domain containing 2): (TS28, knock-in reporter) PMID:24194600
- Mat2a: (TS28, knock-in reporter) PMID:24194600
- Matcap2: (TS28, knock-in reporter) PMID:24194600
- Mbd2: (TS28, RNA in situ) PMID:23920106
- Mbd6: (TS28, knock-in reporter) PMID:24194600
- Mboat4: (TS28, knock-in reporter) PMID:24194600
- Med1: (TS28, northern) PMID:12093747
- Med13: (TS28, northern) PMID:12093747
